GO Biological Process Annotations
Organism: Homo sapiens
Source: Harmonizome
curated annotations of genes with biological processes

## positive regulation of cd8-positive, alpha-beta cytotoxic t cell extravasation
Any process that activates or increases the frequency, rate or extent of CD8-positive, alpha-beta cytotoxic T cell extravasation. (Gene Ontology, GO_2000454)
Genes: FADD

## regulation of t cell antigen processing and presentation
Any process that modulates the frequency, rate, or extent of T cell antigen processing and presentation. (Gene Ontology, GO_0002625)
Genes: WAS

## regulation of intrinsic apoptotic signaling pathway in response to osmotic stress by p53 class mediator
Any process that modulates the frequency, rate or extent of intrinsic apoptotic signaling pathway in response to osmotic stress by p53 class mediator. (Gene Ontology, GO_1902238)
Genes: BDKRB2

## positive regulation of wnt signaling pathway involved in dorsal/ventral axis specification
Any process that activates or increases the frequency, rate or extent of Wnt signaling pathway involved in dorsal/ventral axis specification. (Gene Ontology, GO_2000055)
Genes: LRP6

## telomere maintenance in response to dna damage
Any process that occur in response to the presence of critically short telomeres. (Gene Ontology, GO_0043247)
Genes: ACD, DCLRE1B, TERF2, TERF2IP

## modulation of molecular function in other organism involved in symbiotic interaction
The process in which an organism effects a change in the function of proteins in a second organism, where the two organisms are in a symbiotic interaction. (Gene Ontology, GO_0052205)
Genes: APCS, PTX3

## membrane depolarization during purkinje myocyte cell action potential
The process in which Purkinje myocyte membrane potential changes in the depolarizing direction from the negative resting potential towards the positive membrane potential that will be the peak of the action potential. (Gene Ontology, GO_0086047)
Genes: SCN1B, SCN5A

## regulation of natural killer cell apoptotic process
Any process that modulates the occurrence or rate of natural killer cell death by apoptotic process. (Gene Ontology, GO_0070247)
Genes: BIRC7

## b cell receptor transport within lipid bilayer
The directed movement of a B cell receptor within a lipid bilayer. (Gene Ontology, GO_0032595)
Genes: CD24

## positive regulation of b cell receptor signaling pathway
Any process that activates or increases the frequency, rate or extent of signaling pathways initiated by the cross-linking of an antigen receptor on a B cell. (Gene Ontology, GO_0050861)
Genes: CMTM3, LYN, NFAM1, PRKCB, PRKCH

## regulation of cell growth involved in cardiac muscle cell development
Any process that modulates the rate, frequency, or extent of the growth of a cardiac muscle cell, where growth contributes to the progression of the cell over time from its initial formation to its mature state. (Gene Ontology, GO_0061050)
Genes: ADRB1, AKAP6, CAV3, COL14A1, GSK3A, PI16

## positive regulation of rig-i signaling pathway
Any process that activates or increases the frequency, rate or extent of RIG-I signaling pathway. (Gene Ontology, GO_1900246)
Genes: ANKRD17, DDX60, DHX58, TRIM15, USP17L2

## negative regulation of adenosine receptor signaling pathway
Any process that stops, prevents, or reduces the frequency, rate or extent of the adenosine receptor signaling pathway. The adenosine receptor pathway is the series of molecular signals generated as a consequence of an adenosine receptor binding to one of its physiological ligands. (Gene Ontology, GO_0060169)
Genes: ADA

## positive regulation of tolerance induction dependent upon immune response
Any process that activates or increases the frequency, rate, or extent of tolerance induction dependent upon immune response. (Gene Ontology, GO_0002654)
Genes: FOXP3

## negative regulation of viral-induced cytoplasmic pattern recognition receptor signaling pathway
Any process that stops, prevents, or reduces the frequency, rate or extent of the series of molecular signals generated as a consequence of a virus or viral RNA binding to a pattern recognition receptor (PRR) located in the cytoplasm. (Gene Ontology, GO_0039532)
Genes: C1QBP, DHX58, NLRX1, TSPAN6

## protein import into mitochondrial outer membrane
The process comprising the insertion of proteins from outside the organelle into the mitochondrial outer membrane, mediated by large outer membrane translocase complexes. (Gene Ontology, GO_0045040)
Genes: HSP90AA1, HSPA4, SAMM50, TOMM22

## negative regulation of cholesterol transporter activity
Any process that decreases the rate, frequency, or extent of cholesterol transporter activity. (Gene Ontology, GO_0060695)
Genes: APOA2

## cytoplasmic actin-based contraction involved in cell motility
The actin filament-based movement by which cytoplasmic actin filaments slide past one another resulting in a contraction that propels the cell from one place to another. (Gene Ontology, GO_0060327)
Genes: VIL1

## regulation of transcription by glucose
Any process involving glucose that modulates the frequency, rate or extent or transcription. (Gene Ontology, GO_0046015)
Genes: CHMP1A, FOXA2, RRP8, SRF, USF1, USF2

## positive regulation of humoral immune response mediated by circulating immunoglobulin
Any process that activates or increases the frequency, rate, or extent of a humoral immune response mediated by circulating immunoglobulin. (Gene Ontology, GO_0002925)
Genes: FCER2, HPX, LTA, NOD2, TNF

## regulation of dense core granule biogenesis
Any process that modulates the frequency, rate or extent of dense core granule biogenesis. (Gene Ontology, GO_2000705)
Genes: CHGA, PRKCA, REST

## n-methyl-d-aspartate receptor clustering
The receptor clustering process in which N-methyl-D-aspartate (NMDA) receptors are localized to distinct domains in the cell membrane. (Gene Ontology, GO_0097114)
Genes: APOE, NLGN1, RELN, SHANK3

## growth of symbiont involved in interaction with host
The increase in size or mass of an organism, occurring in, on or near the exterior of its host organism. The host is defined as the larger of the organisms involved in a symbiotic interaction. (Gene Ontology, GO_0044116)
Genes: PGLYRP1, PGLYRP2, PGLYRP3, PGLYRP4

## positive regulation of mesodermal cell fate specification
Any process that activates or increases the frequency, rate or extent of mesoderm cell fate specification. (Gene Ontology, GO_0048337)
Genes: WNT3A

## maintenance of protease location in mast cell secretory granule
A process in which a protease is maintained in a secretory granule in a mast cell and prevented from moving elsewhere. (Gene Ontology, GO_0033373)
Genes: SRGN

## rrna-containing ribonucleoprotein complex export from nucleus
The directed movement of a ribonucleoprotein complex that contains ribosomal RNA from the nucleus to the cytoplasm. (Gene Ontology, GO_0071428)
Genes: EIF6, NMD3, RAN, RPS15, SDAD1, XPO1

## response to muscle activity involved in regulation of muscle adaptation
Any process that results in a change in state or activity of a cell or an organism (in terms of movement, secretion, enzyme production, gene expression, etc.) as a result of a muscle activity stimulus. This process occurs as part of the regulation of muscle adaptation. (Gene Ontology, GO_0014873)
Genes: AGT, MYOG

## positive regulation of retinal ganglion cell axon guidance
Any process that activates or increases the frequency, rate or extent of retinal ganglion cell axon guidance. (Gene Ontology, GO_1902336)
Genes: NRP1, VEGFA

## negative regulation of cellular organofluorine metabolic process
Any process that decreases the rate, frequency or extent of the chemical reactions and pathways involving organofluorine compounds, as carried out by individual cells. (Gene Ontology, GO_0090350)
Genes: CYP2D6

## regulation of intracellular calcium activated chloride channel activity
Any process that modulates the frequency, rate or extent of intracellular calcium activated chloride channel activity. (Gene Ontology, GO_1902938)
Genes: ANO9

